# SNF8

Organism: Homo sapiens
Source: miEAA, NPInter mature

microRNAs (23):
- hsa-miR-149-3p
- hsa-miR-520d-5p
- hsa-miR-367-3p
- hsa-miR-520b-3p
- hsa-miR-520f-3p
- hsa-miR-302b-3p
- hsa-miR-22-3p
- hsa-miR-33a-3p
- hsa-miR-93-3p
- hsa-miR-302e
- hsa-miR-520c-3p
- hsa-miR-372-3p
- hsa-miR-4500
- hsa-miR-152-3p
- hsa-miR-302d-3p
- hsa-miR-373-3p
- hsa-miR-520a-5p
- hsa-miR-520e-3p
- hsa-miR-302a-3p
- hsa-miR-4458
- hsa-miR-328-3p
- hsa-miR-199b-5p
- hsa-miR-199a-5p
